attachment of spindle microtubules to kinetochore
Danio rerio, Gene Ontology annotations

The process in which spindle microtubules become physically associated with the proteins making up the kinetochore complex.

Identifier: GO:0008608
Synonyms: attachment of spindle microtubules to chromosome; kinetochore-microtubule attachment; microtubule anchoring at kinetochore; spindle chromosome attachment; spindle kinetochore attachment
Parent terms: is a cell cycle process; part of metaphase chromosome alignment
Child terms with annotated genes: sister chromatid biorientation (2); attachment of mitotic spindle microtubules to kinetochore (8)
Aspect: biological process
Evidence codes: IBA biological aspect of ancestor; IEA electronic annotation

Genes annotated directly (3):
- cenpe (centromere protein E): involved in, IEA
- knl1 (kinetochore scaffold 1): involved in, IEA; IBA
- tex14 (testis expressed 14, intercellular bridge forming factor): involved in, IEA

Genes annotated directly: involved in, IBA (5):
- abraxas1 (abraxas 1, BRCA1 A complex subunit)
- abraxas2 (abraxas 2, BRISC complex subunit)
- cep57l1 (centrosomal protein 57, like 1)
- znf207a (zinc finger protein 207, a)
- znf207b (zinc finger protein 207, b)

Further genes annotated to more specific terms (8):
aurkb ndc80 nuf2 seh1l si:ch211-161h7.4 ska1 ska2 ska3
